Set: Bone Marrow-nk Cell
Species: Homo sapiens
Database: Enrichr library Tabula Sapiens
Set type: marker genes of a cell type
Resource: https://tabula-sapiens-portal.ds.czbiohub.org/

Genes (100):
RPL37A, RPL19, EEF1A1, RPS29, JUND, KLF6, RPL8, RPL32, RPL30, RPL18, RPS24, RPS8, KLRD1, MYL12A, MT-ND1, RPS3A, RPL41, RPS23, RPS27A, HLA-C, RPL3, CCL5, CYBA, RPS28, SRGN,
RPS25, RPL23A, RPL34, MT-CYB, RPL6, RPL18A, RPL28, RPS7, MT-ND5, NKG7, GNLY, ZFP36L2, RPL39, PTPRC, MT-ND2, RPS2, B2M, RPS4X, RPS18, RPL13A, RPL36, PFN1, RPL11, RPLP2, FAU,
TXNIP, RPS26, CCL4, MT-CO2, H3-3B, EIF1, MT-CO3, HLA-B, SH3BGRL3, TMSB10, BTG1, JUN, GZMA, DDX5, RPL14, MT-ND3, MT-ND4L, HLA-A, RPL7A, DUSP2, RPL29, RPL37, MT-ND4, RPS14, RPL26,
RPL35A, CD69, RPS3, HSP90AA1, RPS19, FTL, TMSB4X, TPT1, MT-ATP6, RPS15A, TSC22D3, RPS6, RPS15, RPLP1, AREG, FOS, KLF2, ZFP36, HLA-E, PTMA, MT-CO1, RPS13, RPL21, RPS21, RPS27
